Disease: hereditary spastic paraplegia 30A
Species: Rattus norvegicus
Database: Rat Genome Database disease ontology annotations
Description: A hereditary spastic paraplegia 30 that has material basis in heterozygous mutation in the KIF1A gene on chromosome 2q37.
Identifier: DOID:0070647
Synonyms: autosomal dominant spastic paraplegia 30; autosomal dominant spastic paraplegia 30A; spastic paraplegia 30A; SPG30A
Parent terms: is a autosomal dominant disease; is a hereditary spastic paraplegia 30
Evidence codes: ISO sequence orthology

Genes annotated directly (1):
- Kif1a (kinesin family member 1A): ISO from OMIM; ISO from ClinVar PMID:16199547
